adult gustatory receptor neuron
Drosophila melanogaster, FlyBase phenotype annotations (phenotypic class, or the anatomical structure affected)

Any adult neuron that is capable of some detection of chemical stimulus that is part of sensory perception of taste.

Identifier: FBbt:00058249
Parent terms: is a gustatory receptor neuron; is a adult sensory neuron
Child terms with annotated genes: leg taste bristle chemosensory neuron (3)

Genes whose perturbation gives this phenotype (3):
- Ir76b (Ionotropic receptor 76b): Ir76b<1> PMID:38573740
- Ir60b (Ionotropic receptor 60b): Ir60b<3> PMID:38573740
- Ir25a (Ionotropic receptor 25a): Ir25a<2> PMID:38573740

Further genes annotated to more specific terms (3):
fru, Gr43a, Gr64a
